# autosomal recessive congenital ichthyosis 4A

Organism: Rattus norvegicus
Source: Alliance of Genome Resources disease annotations
Evidence codes: IEA electronic annotation

An autosomal recessive congenital ichthyosis characterized by generalized ichthyosis and ectropion that has material basis in homozygous or compound heterozygous mutation in the ABCA12 gene on chromosome 2q35.

Associated genes (1):
- Abca12 (ATP binding cassette subfamily A member 12): implicated via orthology, IEA based on ABCA12 (Hsa)

Identifier: DOID:0060712
Synonyms: ARCI4A; Ichthyosis congenita 2B; ichthyosis congenita IIB; ICR2B; lamellar ichthyosis 2; lamellar ichthyosis, type 2
Parent terms: is a autosomal recessive congenital ichthyosis
